18698033-tableS1-CASP3
Homo sapiens, Enrichr library GeneSigDB

Study: PMID:18698033
Set type: gene signatures transcribed from tables of published papers
Resource: https://pubmed.ncbi.nlm.nih.gov/22110038/

Genes (10):
USP11 ZNF184 CASP3 ARL2 RP11-548K23.11 DPF2 ANAPC10 CHMP2B JUP SARS1
